# schizophrenia

Organism: Xenopus laevis
Source: Alliance of Genome Resources disease annotations
Evidence codes: IEA electronic annotation

A psychotic disorder that is characterized by a disintegration of thought processes and of emotional responsiveness.

Associated genes (199):
- ace.L: marker via orthology, IEA based on ACE (Hsa)
- actr3.L (ARP3 actin-related protein 3 homolog L homeolog): marker via orthology, IEA based on ACTR3 (Hsa)
- actr3.S (ARP3 actin-related protein 3 homolog S homeolog): marker via orthology, IEA based on ACTR3 (Hsa)
- akt1.L (AKT serine/threonine kinase 1 L homeolog): marker via orthology, IEA based on AKT1 (Hsa)
- akt1.S: marker via orthology, IEA based on AKT1 (Hsa)
- ank3.L: marker via orthology, IEA based on ANK3 (Hsa) | implicated via orthology, IEA based on ANK3 (Hsa)
- ank3.S: marker via orthology, IEA based on ANK3 (Hsa) | implicated via orthology, IEA based on ANK3 (Hsa)
- apoa4.L: marker via orthology, IEA based on APOA4 (Hsa)
- apoa4.S: marker via orthology, IEA based on APOA4 (Hsa)
- arhgap18.L: implicated via orthology, IEA based on ARHGAP18 (Hsa)
- arpc1a.L: marker via orthology, IEA based on ARPC1A (Hsa)
- arpc1a.S: marker via orthology, IEA based on ARPC1A (Hsa)
- arpc1b.L: marker via orthology, IEA based on ARPC1B (Hsa)
- arpc1b.S: marker via orthology, IEA based on ARPC1B (Hsa)
- atf2.L: marker via orthology, IEA based on ATF2 (Hsa)
- atf2.S: marker via orthology, IEA based on ATF2 (Hsa)
- atn1.L: implicated via orthology, IEA based on ATN1 (Hsa)
- atn1.S: implicated via orthology, IEA based on ATN1 (Hsa)
- avp.L: implicated via orthology, IEA based on AVP (Hsa)
- avp.S: implicated via orthology, IEA based on AVP (Hsa)
- b3gat2.L: implicated via orthology, IEA based on B3GAT2 (Hsa)
- b3gat2.S: implicated via orthology, IEA based on B3GAT2 (Hsa)
- bche.L: marker via orthology, IEA based on BCHE (Hsa)
- bche.S: marker via orthology, IEA based on BCHE (Hsa)
- bchel.L: marker via orthology, IEA based on BCHE (Hsa)
- bchel.S: marker via orthology, IEA based on BCHE (Hsa)
- bcl11a.L: implicated via orthology, IEA based on BCL11A (Hsa)
- bcl11a.S: implicated via orthology, IEA based on BCL11A (Hsa)
- brd1.L (bromodomain containing 1 L homeolog): implicated via orthology, IEA based on BRD1 (Hsa)
- brd1.S (bromodomain containing 1 S homeolog): implicated via orthology, IEA based on BRD1 (Hsa)
- cabp1.L: marker via orthology, IEA based on CABP1 (Hsa)
- cabp1.S: marker via orthology, IEA based on CABP1 (Hsa)
- cacna1i.L: implicated via orthology, IEA based on CACNA1I (Hsa)
- cacna1i.S: implicated via orthology, IEA based on CACNA1I (Hsa)
- chrm2.L: implicated via orthology, IEA based on CHRM2 (Hsa)
- chrm2.S (cholinergic receptor, muscarinic 2 S homeolog): implicated via orthology, IEA based on CHRM2 (Hsa)
- chrna7.L: implicated via orthology, IEA based on CHRNA7 (Hsa)
- chrna7.S: implicated via orthology, IEA based on CHRNA7 (Hsa)
- cldn5.L: implicated via orthology, IEA based on CLDN5 (Hsa)
- cldn5.S: implicated via orthology, IEA based on CLDN5 (Hsa)
- cnp.L: implicated via orthology, IEA based on CNP (Hsa)
- cnp.S: implicated via orthology, IEA based on CNP (Hsa)
- cnr1.L: implicated via orthology, IEA based on CNR1 (Hsa)
- cnr1.S: implicated via orthology, IEA based on CNR1 (Hsa)
- cntnap2.L: implicated via orthology, IEA based on CNTNAP2 (Hsa)
- cntnap2.S: implicated via orthology, IEA based on CNTNAP2 (Hsa)
- comt.2.S: implicated via orthology, IEA based on COMT (Hsa)
- comt.L: implicated via orthology, IEA based on COMT (Hsa)
- comt.S: implicated via orthology, IEA based on COMT (Hsa)
- creb1.L: marker via orthology, IEA based on CREB1 (Hsa)
- creb1.S: marker via orthology, IEA based on CREB1 (Hsa)
- ctnnd2.L: implicated via orthology, IEA based on CTNND2 (Hsa)
- cyfip1.L: implicated via orthology, IEA based on CYFIP1 (Hsa)
- cyfip1.S: implicated via orthology, IEA based on CYFIP1 (Hsa)
- dao.L: implicated via orthology, IEA based on DAO (Hsa)
- dnmt1.L: marker via orthology, IEA based on DNMT1 (Hsa)
- dnmt1.S: marker via orthology, IEA based on DNMT1 (Hsa)
- drd2.L (dopamine receptor D2 L homeolog): marker via orthology, IEA based on DRD2 (Hsa)
- drd2.S: marker via orthology, IEA based on DRD2 (Hsa)
- drd4.L: marker via orthology, IEA based on DRD4 (Hsa)
- drd4.S: marker via orthology, IEA based on DRD4 (Hsa)
- dtnbp1.L: implicated via orthology, IEA based on DTNBP1 (Hsa)
- dtnbp1.S: implicated via orthology, IEA based on DTNBP1 (Hsa)
- egf.L: marker via orthology, IEA based on EGF (Hsa)
- egfr.L: marker via orthology, IEA based on EGFR (Hsa)
- egfr.S: marker via orthology, IEA based on EGFR (Hsa)
- elk1.L: marker via orthology, IEA based on ELK1 (Hsa)
- elk1.S: marker via orthology, IEA based on ELK1 (Hsa)
- fez1.L (fasciculation and elongation protein zeta 1 L homeolog): marker via orthology, IEA based on FEZ1 (Hsa)
- fez1.S: marker via orthology, IEA based on FEZ1 (Hsa)
- fgf1.L: implicated via orthology, IEA based on FGF1 (Hsa)
- fgf1.S: implicated via orthology, IEA based on FGF1 (Hsa)
- foxp1.L: implicated via orthology, IEA based on FOXP1 (Hsa)
- foxp1.S (forkhead box P1 S homeolog): implicated via orthology, IEA based on FOXP1 (Hsa)
- foxp2.L: implicated via orthology, IEA based on FOXP2 (Hsa)
- foxp2.S: implicated via orthology, IEA based on FOXP2 (Hsa)
- fyn.L: implicated via orthology, IEA based on FYN (Hsa)
- fyn.S: implicated via orthology, IEA based on FYN (Hsa)
- fzd3.L: implicated via orthology, IEA based on FZD3 (Hsa)
- fzd3.S: implicated via orthology, IEA based on FZD3 (Hsa)
- gad1.2.L: marker via orthology, IEA based on GAD1 (Hsa) | implicated via orthology, IEA based on GAD1 (Hsa)
- gad1.2.S: implicated via orthology, IEA based on GAD1 (Hsa) | marker via orthology, IEA based on GAD1 (Hsa)
- gad1.L (glutamate decarboxylase 1 L homeolog): implicated via orthology, IEA based on GAD1 (Hsa) | marker via orthology, IEA based on GAD1 (Hsa)
- gad1.S: marker via orthology, IEA based on GAD1 (Hsa) | implicated via orthology, IEA based on GAD1 (Hsa)
- gad2.L: implicated via orthology, IEA based on GAD2 (Hsa)
- glul.L: marker via orthology, IEA based on GLUL (Hsa)
- glul.S: marker via orthology, IEA based on GLUL (Hsa)
- gria4.L: implicated via orthology, IEA based on GRIA4 (Hsa)
- gria4.S: implicated via orthology, IEA based on GRIA4 (Hsa)
- grik1.L: implicated via orthology, IEA based on GRIK1 (Hsa)
- grin2a.L: implicated via orthology, IEA based on GRIN2A (Hsa)
- grin2a.S: implicated via orthology, IEA based on GRIN2A (Hsa)
- grin2b.L: implicated via orthology, IEA based on GRIN2B (Hsa)
- grin2d.L: marker via orthology, IEA based on GRIN2D (Hsa)
- grin2d.S (glutamate receptor, ionotropic, N-methyl D-aspartate 2D S homeolog): marker via orthology, IEA based on GRIN2D (Hsa)
- grm5.L: marker via orthology, IEA based on GRM5 (Hsa)
- grm5.S: marker via orthology, IEA based on GRM5 (Hsa)
- grm8l.S: implicated via orthology, IEA based on GRM8 (Hsa)
- gsk3b.L: implicated via orthology, IEA based on GSK3B (Hsa)
- gsk3b.S: implicated via orthology, IEA based on GSK3B (Hsa)
- gstm1.S: implicated via orthology, IEA based on GSTM1 (Hsa)
- haao.L: marker via orthology, IEA based on HAAO (Hsa)
- hmox1.L: implicated via orthology, IEA based on HMOX1 (Hsa)
- hmox1.S: implicated via orthology, IEA based on HMOX1 (Hsa)
- hnmt.L: implicated via orthology, IEA based on HNMT (Hsa)
- hnmt.S: implicated via orthology, IEA based on HNMT (Hsa)
- hps4.L: implicated via orthology, IEA based on HPS4 (Hsa)
- hspa1a.L: implicated via orthology, IEA based on HSPA1A (Hsa)
- hspa1a.S: implicated via orthology, IEA based on HSPA1A (Hsa)
- hspa1l.S: implicated via orthology, IEA based on HSPA1L (Hsa)
- htr2a.L: implicated via orthology, IEA based on HTR2A (Hsa)
- htr2a.S: implicated via orthology, IEA based on HTR2A (Hsa)
- htr2c.L: implicated via orthology, IEA based on HTR2C (Hsa)
- htr2c.S (5-hydroxytryptamine (serotonin) receptor 2C, G protein-coupled S homeolog): implicated via orthology, IEA based on HTR2C (Hsa)
- il10.L (interleukin 10 L homeolog): implicated via orthology, IEA based on IL10 (Hsa)
- il10.S: implicated via orthology, IEA based on IL10 (Hsa)
- impa2.L: implicated via orthology, IEA based on IMPA2 (Hsa)
- impa2.S: implicated via orthology, IEA based on IMPA2 (Hsa)
- itga8.L: implicated via orthology, IEA based on ITGA8 (Hsa)
- itga8.S: implicated via orthology, IEA based on ITGA8 (Hsa)
- kif5c.L: implicated via orthology, IEA based on KIF5C (Hsa)
- kif5c.S: implicated via orthology, IEA based on KIF5C (Hsa)
- kmo.L (kynurenine 3-monooxygenase (kynurenine 3-hydroxylase) L homeolog): marker via orthology, IEA based on KMO (Hsa)
- l1cam.S: implicated via orthology, IEA based on L1CAM (Hsa)
- lrp8.L: implicated via orthology, IEA based on LRP8 (Hsa)
- lrp8.S: implicated via orthology, IEA based on LRP8 (Hsa)
- map2.L: marker via orthology, IEA based on MAP2 (Hsa)
- map2.S (microtubule associated protein 2 S homeolog): marker via orthology, IEA based on MAP2 (Hsa)
- mbd2.L: implicated via orthology, IEA based on MBD2 (Hsa)
- mbd2.S: implicated via orthology, IEA based on MBD2 (Hsa)
- mbnl1.L: marker via orthology, IEA based on MBNL1 (Hsa)
- mbnl1.S: marker via orthology, IEA based on MBNL1 (Hsa)
- med15.L: implicated via orthology, IEA based on MED15 (Hsa)
- med15.S: implicated via orthology, IEA based on MED15 (Hsa)
- mthfr.L: implicated via orthology, IEA based on MTHFR (Hsa)
- mthfr.S: implicated via orthology, IEA based on MTHFR (Hsa)
- ncam1.L: marker via orthology, IEA based on NCAM1 (Hsa)
- ncam1.S: marker via orthology, IEA based on NCAM1 (Hsa)
- ncdn.S: marker via orthology, IEA based on NCDN (Hsa)
- ncstn.L: implicated via orthology, IEA based on NCSTN (Hsa)
- ncstn.S: implicated via orthology, IEA based on NCSTN (Hsa)
- ndel1.L: marker via orthology, IEA based on NDEL1 (Hsa)
- ndel1.S: marker via orthology, IEA based on NDEL1 (Hsa)
- ngf.L: marker via orthology, IEA based on NGF (Hsa)
- ngf.S: marker via orthology, IEA based on NGF (Hsa)
- notch4.S: implicated via orthology, IEA based on NOTCH4 (Hsa)
- nrxn1.L: implicated via orthology, IEA based on NRXN1 (Hsa)
- nrxn1.S: implicated via orthology, IEA based on NRXN1 (Hsa)
- ntrk1.L: implicated via orthology, IEA based on NTRK1 (Hsa)
- ntrk1.S (neurotrophic receptor tyrosine kinase 1 S homeolog): implicated via orthology, IEA based on NTRK1 (Hsa)
- ntrk2.L: marker via orthology, IEA based on NTRK2 (Hsa)
- ntrk2.S: marker via orthology, IEA based on NTRK2 (Hsa)
- opa1.L: marker via orthology, IEA based on OPA1 (Hsa)
- opa1.S: marker via orthology, IEA based on OPA1 (Hsa)
- oprm1.L: implicated via orthology, IEA based on OPRM1 (Hsa)
- oprm1.S: implicated via orthology, IEA based on OPRM1 (Hsa)
- pafah1b1.L: marker via orthology, IEA based on PAFAH1B1 (Hsa)
- pafah1b1.S: marker via orthology, IEA based on PAFAH1B1 (Hsa)
- paics.2.L: implicated via orthology, IEA based on PAICS (Hsa)
- paics.L: implicated via orthology, IEA based on PAICS (Hsa)
- paics.S: implicated via orthology, IEA based on PAICS (Hsa)
- pak1.L: implicated via orthology, IEA based on PAK1 (Hsa)
- pak1.S: implicated via orthology, IEA based on PAK1 (Hsa)
- pllp.L: marker via orthology, IEA based on PLLP (Hsa)
- pllp.S: marker via orthology, IEA based on PLLP (Hsa)
- ppp1r1b.S: implicated via orthology, IEA based on PPP1R1B (Hsa)
- ppp1r9b.L: marker via orthology, IEA based on PPP1R9B (Hsa)
- ppp1r9b.S: marker via orthology, IEA based on PPP1R9B (Hsa)
- ppp3ca.L: marker via orthology, IEA based on PPP3CA (Hsa)
- ppp3ca.S: marker via orthology, IEA based on PPP3CA (Hsa)
- ppp3cb.L: marker via orthology, IEA based on PPP3CB (Hsa)
- ppp3cb.S: marker via orthology, IEA based on PPP3CB (Hsa)
- ppp3cc.L: implicated via orthology, IEA based on PPP3CC (Hsa)
- ppp3cc.S (protein phosphatase 3, catalytic subunit, gamma isozyme S homeolog): implicated via orthology, IEA based on PPP3CC (Hsa)
- prodh.L: implicated via orthology, IEA based on PRODH (Hsa)
- reln.L: marker via orthology, IEA based on RELN (Hsa)
- rtn4r.L: implicated via orthology, IEA based on RTN4R (Hsa)
- rtn4r.S: implicated via orthology, IEA based on RTN4R (Hsa)
- setdb1.L: marker via orthology, IEA based on SETDB1 (Hsa)
- setdb1.S: marker via orthology, IEA based on SETDB1 (Hsa)
- slc18a1.L: implicated via orthology, IEA based on SLC18A1 (Hsa)
- slc18a1.S: implicated via orthology, IEA based on SLC18A1 (Hsa)
- slc25a27.L: implicated via orthology, IEA based on SLC25A27 (Hsa)
- snca.L: marker via orthology, IEA based on SNCA (Hsa)
- snca.S: marker via orthology, IEA based on SNCA (Hsa)
- syn2.L: implicated via orthology, IEA based on SYN2 (Hsa)
- syn2.S: implicated via orthology, IEA based on SYN2 (Hsa)
- tbp.L: implicated via orthology, IEA based on TBP (Hsa)
- tbp.S: implicated via orthology, IEA based on TBP (Hsa)
- tnf.L: implicated via orthology, IEA based on TNF (Hsa)
- tnf.S: implicated via orthology, IEA based on TNF (Hsa)
- tnfrsf11b.L: marker via orthology, IEA based on TNFRSF11B (Hsa)
- tnfrsf11b.S: marker via orthology, IEA based on TNFRSF11B (Hsa)
- tph1.L: implicated via orthology, IEA based on TPH1 (Hsa)
- trpv3.L: implicated via orthology, IEA based on TRPV3 (Hsa)
- trpv3.S: implicated via orthology, IEA based on TRPV3 (Hsa)
- ufd1.L: implicated via orthology, IEA based on UFD1 (Hsa)
- ufd1.S: implicated via orthology, IEA based on UFD1 (Hsa)
- vwf.L: marker via orthology, IEA based on VWF (Hsa)

Further genes annotated to more specific terms (7):
shank3.L shank3.S pax6.S slc1a1.S slc1a1.L rbm12.L pax6.L

Identifier: DOID:5419
Synonyms: dementia praecox; schizophrenia-1; schizophrenias; SCHIZOPHRENIA SUSCEPTIBILITY LOCUS, CHROMOSOME 1p-RELATED; schizophrenia with or without an affective disorder; schizophrenic disorder
Parent terms: is a psychotic disorder
Child terms with annotated genes: schizophrenia 4 (1); schizophrenia 15 (2); schizophrenia 18 (2); schizophrenia 19 (1); paranoid schizophrenia (4)
